positive regulation of dna repair
Homo sapiens, Harmonizome dataset GO Biological Process Annotations

Any process that activates or increases the frequency, rate or extent of DNA repair. (Gene Ontology, GO_0045739)

Link: http://amigo.geneontology.org/amigo/term/GO:0045739
Set type: biological process
Association: gene-biological process associations from curated gene annotations
Measurement: association by literature curation

Genes (28):
ABRAXAS1, APBB1, APEX1, BABAM1, BABAM2, BRCA1, BRCC3, CEBPG, EGFR, EYA1, EYA3, FGF10, FOXM1, H2AX, MGMT, NPAS2, NUDT16, PRKCG, RNF168, RNF8, SETMAR, SIRT1, SPIDR, TMEM161A, TRIM28,
UBE2N, UBE2V2, UIMC1
